microRNA set: PDXP
Species: Homo sapiens
Database: miEAA, miRTarBase mature

microRNAs (8):
- hsa-miR-25-3p
- hsa-miR-3121-3p
- hsa-miR-324-5p
- hsa-miR-331-3p
- hsa-miR-4480
- hsa-miR-4662a-5p
- hsa-miR-5692a
- hsa-miR-95-5p
